# antibiotic-induced cutaneous allergic reactions

Organism: Homo sapiens
Source: Harmonizome dataset GAD Gene-Disease Associations
Set type: disease
Association: gene-disease associations curated from genetic association studies
Measurement: genetic association by data aggregation from genome-wide association and other genetic association studies

disease cluster belonging to disease group immune (Genetic Association Database)

Genes (7):
CD28 CD40 CD40LG CD86 CTLA4 IL1B TNF
